(S)-limonene 6-monooxygenase activity
Mus musculus, Gene Ontology annotations

Catalysis of the reaction: (4S)-limonene + O2 + reduced [NADPH--hemoprotein reductase] = (1S,5R)-carveol + H+ + H2O + oxidized [NADPH--hemoprotein reductase].

Identifier: GO:0018675
Synonyms: (-)-limonene 6-monooxygenase activity; limonene 6-hydroxylase activity
Parent terms: is a oxidoreductase activity, acting on paired donors, with incorporation or reduction of molecular oxygen, reduced flavin or flavoprotein as one donor, and incorporation of one atom of oxygen; is a limonene monooxygenase activity
Aspect: molecular function
Evidence codes: ISO sequence orthology

Genes annotated directly: enables, ISO (5):
- Cyp2c29 (cytochrome P450, family 2, subfamily c, polypeptide 29)
- Cyp2c37 (cytochrome P450, family 2. subfamily c, polypeptide 37)
- Cyp2c38 (cytochrome P450, family 2, subfamily c, polypeptide 38)
- Cyp2c39 (cytochrome P450, family 2, subfamily c, polypeptide 39)
- Cyp2c50 (cytochrome P450, family 2, subfamily c, polypeptide 50)
